Organism: Mus musculus
Source: ChIP-Atlas target genes
Method: ChIP-seq peaks within 1 kb of the transcription start site, averaged over public experiments; at most 1,000 genes are listed

Genes ranked by mean peak score (1000):
Septin2, Hdlbp, Dynll1, Rbm25, Ttc32, Rab34, Kmt2a, Nsun6, Arl5b, Thrap3, Sfi1, Ggct, Wbp1l, Psmd11, Ptch2, Slc25a53, Dux, Washc2, Gm51573, Drc8, Hsd17b8, Ptch1, Slc35f5, Arl6, Tmem256,
Nlgn2, Ccdc30, Tomm40l, Anks3, Dnaaf8, Zfyve21, Xrcc3, Rab5b, Stxbp5l, Map2k7, Pik3r6, 3110040M04Rik, Ensa, Ca5b, Arhgap44, Or13d1, Cry2, Senp8, Myo9a, Ephb3, 1600014C10Rik, Glul, Twf2, Apoa2, Pygo2,
Fbxo30, Stk32c, Fancc, Cplx2, Dnajc7, Erdr1x, Fnbp4, Krtap9-20, Eif4a1, Zmynd8, Lrrc7, Cacng2, N4bp2l2, Usp45, Krtap2-22, Gpd1l, Hdgf, Smarca5, Entpd2, Slc5a5, Lce3c, Krtap5-26, Lce1m, Mat2a, Asmt,
Limk2, Irs2, Actn1, Gm11541, Supt6, Sdf2, Krtap9-22, Lce3f, Siah3, Gm51598, Asb2, Krtap5-5, Cetn3, Tmem267, Krtap9-1, Smpd3, Marchf2, Rab33b, Krtap5-23, Izumo2, Tmem64, Spata24, Akirin1, Bin2, Il17re,
Dhx36, Gtf2a1, Abcc12, Trrap, Asz1, Krtap4-16, Trim24, Ctcfl, Selenot, Lce3e, Krtap10-31, Fut8, Bcl2l1, Cenpu, Zfp978, Krtap5-25, F2rl3, Krtap2-20, Ripk2, Krt34, Mtln, Gabrb2, Krtap5-20, Krt6a, Wdr6,
Patz1, Krtap10-23, Krtap4-21, Krtap4-20, Krtap3-2, Fam234a, Pabpc1l, Gm14322, Rnf186, Krtap1-3, Or2bd2, Rpl3l, Dmrtc1c2, Dmrtc1c1, Krtap5-3, Krtap4-13, Lce3a, Krtap5-1, Krtap3-3, Krtap9-21, Ccdc172, Slc24a3, Krtap4-6, Ankdd1b, Catspere1,
Pim1, Krtap10-10, Crebzf, Cdc20b, Krtap31-1, Apoc2, Topaz1, Ankrd65, Elp6, Dffb, Zfp970, Dnah14, Nubp1, Ntn3, Pipox, Krtap4-1, Krtap4-26, Ddx55, Spin2j, Krtap2-21, Slc43a2, Kcnk18, Mcl1, Eif4a3l1, Lce3d,
Lce1b, Catspere2, Calhm1, Ogfr, Gm14325, Krtap4-25, Zfp607b, Pnldc1, Stra8, Hba-a2, Hba-a1, Lrig1, Oip5, Nusap1, Cryge, Arhgap40, Zscan12, Krt72, Krtap2-4, Dnah8, Nnt, Ncald, Krtap5-2, Figla, Blmh,
Gtsf1, Fkbp6, Elf5, Ankrd34c, Krtap4-9, Catsper4, Stk31, Pdap1, Entpd6, Bud31, Krtap1-5, Akr1a1, Krtap5-21, Rnf212b, Krtap13, Gnb1l, Ston1, Krtap5-4, Krtap4-22, Celsr1, Spin2-ps1, Rpl10l, Piwil1, Rps29, Slc12a9,
Or6d12, Msh4, Krtap4-7, Gm4553, Glp2r, Zfp996, Snurf, Snrpn, Cldn18, App, Ngb, 1700071K01Rik, Slc25a31, Gtf2ird1, Sohlh2, BC051019, Meaf6, Sh3tc1, Rgs14, Litaf, Kcnk16, Gpr143, Fcer1g, Slc12a4, Has2,
Mynn, Krt84, Tmprss12, Krtap4-8, Krtap10-21, Cox6a2, Tex19.1, Klk9, Krtap10-30, Vav1, Mrps12, Amz2, Krtap4-27, Tex12, Rnf212, Krtap4-23, Krtap10-4, Rec114, Pabpc2, Or2w3, Krt36, Epsti1, Cpeb3, Ndufb11b, Slc22a1,
Sdf2l1, Maml2, Timm8a1, Krtap10-35, Hes6, Tpd52l1, Rxfp4, Ly6g6d, Tdrd12, Ltf, Limk1, H2-Q10, Alyreffm8, Alyreffm7, Alyreffm6, Chst13, Chrna1, Gm3739, Capstert, Lss, Ube2d2b, Krtap10-28, Zhx3, Ptchd3, Ndufs8,
Nkx6-3, Krt81, Itgav, Mael, Krtap10-22, Atp4b, Cmpk2, Fut2b, Mpp7, Tmt1a2, Methig1, Krt33a, Galnt9, Fam187a, Ccdc7b, Tifab, Syce3, Stpg4, Mical2, Krtap9-3, Krtap3-1, H1f7, Eddm13, Dock2, Ca9,
Bend3, Prr23a3, Rps6ka1, Pkp1, Nr0b2, Gramd1b, 4930544D05Rik, Or10ac1, Gabrd, Foxn1, Cdcp1, Phactr4, Ctnnd1, Btbd18, Prm1, Krt28, Dok3, Mtrf1l, Rasal3, Gpr37l1, Gm3752, Gm14692, Gm1140, Tsga8, Tor4a,
Slc6a12, Pde4c, Pcdha10, Pabpc4, Krt75, Krt23, Fau, Bicra, Adam18, Lypd3, Arid3c, Hormad1, Bcl2l10, Tktl2, Khk, Fam178b, Ucn, Prr23a1, Mylk2, Slc22a16, Mageb3, Ctdspl2, Ptgir, Igflr1, Aqp12,
Slc5a1, Krtap31-2, Timm8a2, Rab3il1, Rab37, Ptpn20, Pcx, Nmur1, Nectin4, Irag1, Loxhd1, Gpat2, Foxi1, Cd19, Bank1, Ash2l, Adcy6, Abca16, Zdhhc25, Cd164l2, Rrs1, Arxes1, Trex2, Sprn, Clps,
Krtap10-24, Abr, Foxl1, Gm2237, Arap3, Ano2, Tecta, Saxo1, Ppp1r14bl, Piwil2, Tmt1a3, Ltbp1, Il21r, Igfbp1, Htr4, Hfm1, Eif4ebp3, Ddx19b, Fscn2, Cnn1, Pcdha3, Kcnv2, Fcna, Fam163b, Ckm,
Bhlha9, Krtap13-21, Sema4a, Nlrc5, LOC100862220, Krtap1-4, Gm21953, Gm21586, Gm20878, Spata31f1d, Spata31f1c, Dvl3, Wbp2nl, Tsks, Catsperh, Htra3, Agxt, Krtap13-20, Prr23a2, Krt4, Dcdc2c, Abhd16b, Rspo4, Or10am5, Naaladl1,
Gm3667, Degs2, Aoc2, Agmat, Krt8, Cyp21a1, Akt2, Them7, Slc22a2, Sit1, Psma8, Pomc, Piwil4, P2rx5, Or10s1, Npffr1, Noto, Krtap17-1, Il12rb2, Hnf4a, Gsn, F5, Erich5, Ccdc182, Arhgef3,
Apoc3, Ankrd31, Acer1, Mab21l4, Lep, Krt31, Foxh1, Atp2c2, Tnfsf14, Dpep3, Adamtsl2, Gm3005, H2-T27, Eng, Cimap1d, Lipo2, Gm3264, Alox5, Rho, Nppa, Sgsm1, Lca5l, Herpud1, Gm17266, Brdt,
Slc23a1, Lrrc3c, H2bc1, H2ac1, Aifm3, Slc12a3, Il17b, Rap1gap2, Krt80, Ttc22, Hsf2bp, Zfp423, Ift70a2, Ttc23l, Tnfrsf13b, Tmem72, Spata22, Slc9a3, Serpinb5, S100a3, Rhox13, Rabggta, Ptpre, Prss32, Prss21,
Nupr1, Lce1l, Krt76, Krt6b, Kncn, Insc, Eml1, Dpp6, Crym, Crygn, Cetn1, Akap13, Tgm1, Syce1, Stap2, Spi1, Mpnd, Guca2b, Cwc22, Crocc2, Asb16, Prss43, Trim52, Sec62, Etnk2,
Or13j1, Nabp2, Map4, Fbxo39, Ccdc7a, Aoc3, Tuba3b, Kbtbd13, Gm13547, Sult2b1, Slc25a54, Mycs, Lypd2, Kcnn4, Tbc1d22a, Ppl, Foxr1, Prr3, Pabpc6, Gnl1, Gdpd3, Cpne6, Sycp2, Map2k6, Zfp831,
Tulp2, Spo11, Plin4, Krt7, Ffar1, Zfp652, Tnip1, Tescl, Spesp1, Siglec15, Sgk2, Pglyrp1, Pde6c, Pde11a, Pbp2, Papolb, Osbpl1a, Or2i1, Or2w3b, Lamb3, Krtap16-1, Krt32, Crygd, Cd300a, Ccdc38,
Ccdc170, Amdhd1, 1700029H14Rik, Stx1b, Psmd5, Olig3, Matn1, Krtap28-13, Fam228a, Cort, Col5a3, Clpsl2, Tssk2, Tmem250, Slc26a10, Krtap4-2, Fem1al, 1700102P08Rik, Vmn2r69, Pcolce, Padi4, Lefty2, Ftcd, Trim8, Plekhg5,
Krtap10-27, Bcam, Wdr88, Hsf5, Gm13090, Ccdc185, Tdrd9, Speg, Pcdha1, Mei1, Man2b2, Krt35, Eya2, Alpk3, Tacr2, St6galnac2, Lims2, Krt33b, Krtap10-29, Krtap10-20, Cacna1s, Krt5, Actl7b, Tex19.2, H2-Q2,
Arhgef10l, Psmb11, Hpd, Hmcn2, Cmtm1, Ank1, Vsig2, Spdef, Slc47a1, Slc34a2, Slc27a2, Scarb1, Prss48, Prss42, Or2b11, Nobox, Myog, Myadml2, Muc17, Muc20, Meikin, Map3k7cl, Kcnip2, Gdf2, Gda,
Sack1a, Elavl2, Ehhadh, Dpp7, Cwh43, Ctf2, Chd7, Ccdc92b, Cacng1, Adad1, 1700028K03Rik, Mpl, Etv2, Ccdc183, Bpifb4, Taf7l2, Ganab, B3gat1, Odad4, Tdrd1, Tcl1, Prodh2, Dbh, Avp, 2900026A02Rik,
Zfp982, Rps2, Pcdha2, Naa11, Polr2a, H3f4, Fancd2, Emc3, Ccdc136, Zfp707, Slc6a19, Ghsr, Ece1, Cyth4, Slc25a34, Psapl1, Pkn3, Kif3c, Igfbp6, Gsg1l2, Gpbar1, Capn15, Strn4, Slc25a48, Prkag3,
Oprd1, Krt16, Kcnj11, Htr6, Krtap12-21, Fkrp, Alox12b, Rpl27, Hoxb6, Zkscan14, Zfp72, Vpreb1b, Ucp1, Tmem247, Tinagl1, Steap4, Sst, Ssr3, Snx31, Smim17, Slc14a1, Rpl39l, Rnf17, Ptpdc1, Plekha7,
Pcdha6, Or51b4, Or2t45, Or8s5, Nmu, Morc1, Cimap2, Lce3b, Krt9, Krt71, Krt13, Kcnq1, Grem2, Gm38666, Gm2004, Fgf6, Efcab6, Dio1, Cdhr1, Ccnb1ip1, Ca4, Cacnb1, Asb10, Aqp7, Ankk1,
Abo, P3r3urf, Trim72, Slc5a11, Cnksr1, Ass1, Marveld2, Grin1, Gpr26, Gm10778, Dmrtb1, Wnt6, Msi1, Lta, Lrrc25, Klk10, Rprml, Majin, Gnb3, Fam89b, Atp4a, Acp7, Myo18a, Espnl, Drd5,
Cldn24, Vps18, Slc38a8, Prss40, Muc2, Krt87, Kcnj8, Hdgfl1, Grap2, Slc44a2, Palm3, Grin3a, Gng7, Bricd5, Tstd1, Sardh, Cdx1, Adam3, Tomm20l, Tmem239, Krt82, Kif7, Flt3, Cfap100, Spata31e2,
Ypel3, Vpreb1a, Trim58, Tnfsf15, Tmprss13, Tax1bp3, Slc44a3, Slc30a3, Slc22a3, Slc1a7, Secisbp2l, Sec14l4, Rhbdl2, Rhbdf2, Rbm44, Prss38, Ppm1n, Pkd1l2, Pde4a, Myo3a, Mylk3, Ly6k, Lhcgr, Klk13, Kcnt1,
Kcnk6, Itga6, Il18r1, Hrh2, Hgfac, H2-Q9, H2-Q7, Golt1a, Gdf10, Gcnt1, Fthl17c, Fthl17-ps1, Fsip2, Fer, Fdps, Emc6, Eid3, Dnajc5g, Cyct, Ciita, Cd34, Cblc, CK137956, Birc6, Babam1,
Asic3, Arhgap4, Apob, Ano7, Adam32, Ackr2, Nscme3l, Ntsr1, Lgals3, Krt79, Ifnl2, Gsc2, Gpr146, Fads2, Upk3a, Trim10, R3hdml, Pou2f3, Lypd5, Krt85, Krt83, Hspb1, H2-Q4, Ddx4, Carmil2,
Asprv1, Ptprv, Ptpn7, Ky, Hrct1, Gm38538, Slc15a3, Nr2e3, Mfsd6l, Ifitm10, Ffar2, Elfn2, S1pr4, Ocstamp, Loxl4, Fam167b, Tomm70a, S1pr5, Nudt1, Myod1, Mrm2, Mkrn3, Duxf4, Tuba3a, Sf3a2,
Psmd10, Plekhj1, Htr5a, Hoxb3, Alyreffm5, Gm13285, Gm13275, Atg4a, Prss33, Gm33933, Des, Upk3b, Lck, Cyp2s1, Cryga, Zfp853, Trf, Trarg1, Tox2, Tmem40, Tekt5, Tacstd2, Snorc, Slc24a5, Rassf5,
Prima1, Pom121l12, Or2w6, Ngf, Mucl3, Mtnr1b, Mmp2, Mcmdc2, Lox, Krt27, Hmgb3, Gngt2, Gm29733, Gm14295, Galr1, Foxs1, Ffar3, Fbxo24, Fam43b, Dnah2, Dgkg, Cyp26b1, Col6a6, Cd93, Ccn4,
Bfsp2, B3galt5, Atg14, Odad2, Arhgap22, Ampd3, Aldoart2, Adamts13, Acvr1c, Acot11, Abi3, Abcg3, AI467606, Spmap1, Wnt2, Trim54, Tmprss6, Slc5a8, Rtkn, Nos3, Ldhal6b, Lbx2, Isg20, Grm6, Gm13290

Factor: Gli3 (GLI-Kruppel family member GLI3)
